Organism: Candidozyma auris
Source: Gene Ontology annotations
Aspect: biological process
Evidence codes: IEA electronic annotation

Genes annotated directly: acts upstream of or within, IEA (8):
B9J08_003208, B9J08_003258, B9J08_003496, B9J08_004641, B9J08_004827, B9J08_004939, B9J08_005081, B9J08_005379

Further genes annotated to more specific terms (4):
CJI97_004811, B9J08_003851, B9J08_005037, B9J08_003355

GO term: macroautophagy
The autophagic process that proceeds via the formation of an autophagosome.
Identifier: GO:0016236
Parent terms: is a autophagy
Child terms with annotated genes: mitophagy (4); reticulophagy (1); autophagosome organization (1)
